tetrapyrrole binding
Escherichia coli K-12, Gene Ontology annotations

Binding to a tetrapyrrole, a compound containing four pyrrole nuclei variously substituted and linked to each other through carbons at the alpha position.

Identifier: GO:0046906
Parent terms: is a binding
Child terms with annotated genes: heme binding (38); cobalamin binding (5)
Aspect: molecular function
Evidence codes: IMP mutant phenotype

Genes annotated directly (1):
- hemF (coproporphyrinogen III oxidase): enables, IMP PMID:12975365

Further genes annotated to more specific terms (43):
ccmC, dppA, torC, cybB, cydA, ccp, nrfB, scpA, fdnI, narI, ydhU, btuF, ccmE, narV, ccmF, yfeX, hemW, yceJ, metH, katE, dosP, nrfE, torY, efeB, katG,
nrfA, dosC, appC, hyaC, hmp, yodB, ypjD, bfr, eutC, napC, cysI, cyoB, nikA, sdhC, sdhD, eutB, nirB, msrQ
